Organism: Homo sapiens
Source: Alliance of Genome Resources disease annotations
Evidence codes: IEA electronic annotation; IEP expression pattern

Associated genes (17):
- HMOX1 (heme oxygenase 1): marker via orthology, IEA based on Hmox1 (Rno)
- INSR (insulin receptor): marker via orthology, IEA based on Insr (Rno)
- GLUD1 (glutamate dehydrogenase 1): marker via orthology, IEA based on Glud1 (Rno)
- PTGS1 (prostaglandin-endoperoxide synthase 1): implicated via orthology, IEA based on Ptgs1 (Rno)
- GLUD2 (glutamate dehydrogenase 2): marker via orthology, IEA based on Glud1 (Rno)
- NOS2 (nitric oxide synthase 2): marker via orthology, IEA based on Nos2 (Rno)
- GABRA1 (gamma-aminobutyric acid type A receptor subunit alpha1): marker via orthology, IEA based on Gabra1 (Rno)
- EPOR (erythropoietin receptor): marker via orthology, IEA based on Epor (Rno)
- NOS1 (nitric oxide synthase 1): marker via orthology, IEA based on Nos1 (Rno)
- ABCB1 (ATP binding cassette subfamily B member 1): marker via orthology, IEA based on Abcb1b (Rno)
- GABRG2 (gamma-aminobutyric acid type A receptor subunit gamma2): marker via orthology, IEA based on Gabrg2 (Rno)
- CCL2 (C-C motif chemokine ligand 2): marker via orthology, IEA based on Ccl2 (Rno)
- G6PD (glucose-6-phosphate dehydrogenase): marker via orthology, IEA based on G6pd (Rno)
- GC (GC vitamin D binding protein): marker, IEP PMID:11521994
- GRIA1 (glutamate ionotropic receptor AMPA type subunit 1): marker via orthology, IEA based on Gria1 (Rno)
- HIF1A (hypoxia inducible factor 1 subunit alpha): marker via orthology, IEA based on Hif1a (Rno)
- GABRB1 (gamma-aminobutyric acid type A receptor subunit beta1): marker via orthology, IEA based on Gabrb1 (Rno)

Further genes annotated to more specific terms (6):
GFM1 MPV17L MPV17L2 DGUOK MPV17 TFAM

Disease: hepatic encephalopathy
A brain disease that is characterized by loss of brain function, the occurrence of confusion, altered level of consciousness, and coma that results when the liver is unable to remove toxins from the blood.
Identifier: DOID:13413
Synonyms: Fulminant Hepatic Failure with Cerebral Edema; Hepatic Stupor; Hepatocerebral Encephalopathy; Portal Systemic Encephalopathy; portosystemic encephalopathy
Parent terms: is a syndrome; is a Metabolic Brain Diseases; is a Liver Failure; is a brain disease
Child terms with annotated genes: mitochondrial DNA depletion syndrome 3 (4); mitochondrial DNA depletion syndrome 15 (1); combined oxidative phosphorylation deficiency 1 (1)
